Organism: Mus musculus
Source: Gene Ontology annotations
Aspect: biological process
Evidence codes: IEA electronic annotation; ISO sequence orthology; ISS sequence or structural similarity

Genes annotated directly (2):
- Nudt18 (nudix hydrolase 18): involved in, ISS; IEA; ISO
- Entpd4 (ectonucleoside triphosphate diphosphohydrolase 4): involved in, ISS; ISO

GO term: GDP catabolic process
The chemical reactions and pathways resulting in the breakdown of GDP, guanosine 5'-diphosphate.
Identifier: GO:0046712
Synonyms: GDP breakdown; GDP catabolism; GDP degradation
Parent terms: is a purine ribonucleotide catabolic process; is a purine ribonucleoside diphosphate catabolic process; is a GDP metabolic process
